Transcription factor: STAT6 (signal transducer and activator of transcription 6)
Species: Homo sapiens
Database: ChEA3 tissue library, fibroblast
Content: genes co-expressed with the factor in samples of this tissue

Co-expressed genes (300):
CTDSP1, TNS2, CNOT12, ATP8B2, LAMB2, KANK2, ADGRA2, LAMP1, TNRC18, STS, H6PD, TIMP2, LRP10, ZBTB47, PLEKHM2, NUCB1, LRP1, MRC2, ST6GALNAC6, SRC, CTSZ, UBXN6, RXRA, GRINA, NFIX,
OSBPL5, SNX33, ADAM33, ABCA2, EML3, FBLN2, WDTC1, EVC, TTC7A, CD81, EHBP1L1, TFE3, COL16A1, MLLT1, HDAC7, RAB11FIP3, CSF1, CNTNAP1, TBC1D2B, KIRREL1, TNFSF12, DNAJB2, VASN, MYO1C, PDGFRB,
NIBAN2, TMEM119, PLXND1, RAB5C, CD99L2, SBNO2, ZCCHC24, DLST, NDST1, COL6A2, LZTS2, CTDSP2, MINK1, CTIF, MGAT4B, PLXNB2, CUEDC1, CERCAM, SLIT3, PAM, PLEKHO2, C1RL, AP2A1, TBC1D9B, ABL1,
MAP2K2, MMP2, CD151, CYBRD1, SYDE1, BCL9L, MTSS2, ZC3H7B, ZBTB4, CYTH3, FKBP10, NFATC4, MVP, ZHX3, RPS6KA2, METRNL, NAGLU, ERGIC1, ARHGEF40, SNX9, MXRA8, DAAM2, DMPK, ZSWIM8, RECK,
ARHGEF25, BCL2L2, JDP2, ARHGAP23, MAN2B2, CALCOCO1, RAB11FIP5, SMPD1, SELENON, SLC38A10, TWIST2, AHRR, MAN2B1, SIRPA, IGFBP4, PIP5K1C, PPP1R9B, PCDHGC3, CAMTA2, FAM20C, HSPG2, MAPKAPK2, ZNF358, PTPRM, TRIM8,
TNFRSF1A, CHPF2, CLIP2, COL6A1, ESYT2, RAPGEF1, LTBP3, COL1A2, CIC, BAHCC1, MYOF, WDR81, SORBS3, RING1, IL1R1, PLBD2, ABR, RP11-958N24.1, PLCD3, PLPP3, THBS2, CACNA1C, MAPK3, ARAP1, TLE5,
ADAMTSL4, ZFAND3, PEA15, EMILIN1, BTBD2, MEGF8, CBX7, MAPKBP1, LYNX1, PPP1R18, PKD1, PIEZO1, SVEP1, USF2, CHD3, INF2, POFUT2, RFNG, WIZ, STIM1, FHIP2B, GNA11, CUL7, TMEM250, SDF4,
ZBTB7B, EHD2, NRBP2, TMEM240, ANXA11, CD248, MGAT1, TMBIM1, SLC35E2B, DAB2IP, ANAPC2, RIN3, CDC42BPB, ZNF865, NFE2L1, LSS, C6orf89, PACS1, RP11-1212A22.1, KHNYN, NUMBL, TSC22D4, CYB5R3, PKD1P1, SKI,
TLN1, LOXL1, SPEG, GLIS2, EXOC7, CIZ1, PLEKHM1, PODN, CEMIP, RAB3IL1, TBKBP1, ADCY3, CD68, AP2A2, MYO1D, NFIC, PPP1R12C, ARHGEF11, FKBP9, MXRA7, MLLT6, C1R, ADM, SLC2A4RG, ATF6B,
PHLDB1, MMP14, SLC9D1, OPLAH, MAST2, PLXNA1, RXRB, VEGFB, AEBP1, GNAI2, ECE1, SLC66A2, FBRS, INPPL1, ARHGEF2, AC138969.4, MARVELD1, CICP14, ANXA6, GAS1, DIRAS1, KIAA0930, ZER1, CAVIN1, ZDHHC8,
SH3GLB2, LZTR1, NEK9, TPCN1, RETSAT, C15orf62, RASA3, NFASC, ADCY7, SGSM2, GAA, CTDNEP1, ATN1, AHNAK, BOC, CEP170B, PRRX1, PLEC, EMILIN2, GPR107, APLP2, CLIP3, NATD1, HDAC5, LRRN4CL,
MAP4, MYO9B, RNH1, ADAMTS2, SH2B1, TBC1D17, B3GNT9, KCTD11, MAP3K6, ATXN7L3, PRKACA, LAMA4, TESK1, FBLN1, NLGN2, ACE, YAP1, COLEC12, ERF, APP, TRIM25, FOSL2, RARA, RAI1, DPP7
